Organism: Sus scrofa
Source: Gene Ontology annotations
Aspect: molecular function
Evidence codes: IEA electronic annotation

Genes annotated directly (1):
- ARSA (arylsulfatase A): enables, IEA

GO term: cerebroside-sulfatase activity
Catalysis of the reaction: a cerebroside 3-sulfate + H2O = a cerebroside + sulfate.
Identifier: GO:0004098
Synonyms: cerebroside-sulphatase activity
Parent terms: is a sulfuric ester hydrolase activity
